Organism: Homo sapiens
Source: Enrichr library Rummagene signatures
Set type: gene sets mined from supplementary tables of open-access papers
Resource: https://rummagene.com/

Labelled down (31):
- CSNK1A1 (casein kinase 1 alpha 1)
- RASA2 (RAS p21 protein activator 2)
- EFNA1 (ephrin A1)
- RPS6KA3 (ribosomal protein S6 kinase A3)
- CDK2 (cyclin dependent kinase 2)
- KRAS (KRas proto-oncogene, GTPase)
- JUN (Jun proto-oncogene, AP-1 transcription factor subunit)
- CCNE2 (cyclin E2)
- DUSP1 (dual specificity phosphatase 1)
- RAP1B (RAP1B, member of RAS oncogene family)
- SIAH1 (siah E3 ubiquitin protein ligase 1)
- ELK4 (ETS transcription factor ELK4)
- KAT6A (lysine acetyltransferase 6A)
- YWHAG (tyrosine 3-monooxygenase/tryptophan 5-monooxygenase activation protein gamma)
- TAOK1 (TAO kinase 1)
- KLF4 (KLF transcription factor 4)
- KDR (kinase insert domain receptor)
- SESN1 (sestrin 1)
- PTK2 (protein tyrosine kinase 2)
- CHD8 (chromodomain helicase DNA binding protein 8)
- RAP1BL (RAP1B like (pseudogene))
- FGF9 (fibroblast growth factor 9)
- GSK3B (glycogen synthase kinase 3 beta)
- PAK5 (p21 (RAC1) activated kinase 5)
- PAK2 (p21 (RAC1) activated kinase 2)
- PMAIP1 (phorbol-12-myristate-13-acetate-induced protein 1)
- FLT1 (fms related receptor tyrosine kinase 1)
- BRCA1 (BRCA1 DNA repair associated)
- EIF4E2 (eukaryotic translation initiation factor 4E family member 2)
- PPP2R1B (protein phosphatase 2 scaffold subunit Abeta)
- ITGAV (integrin subunit alpha V)

Set: PMC6509164-41598 2019 Article 43638.nxml--Profile BM miR Down-Regulated
Study: PMC6509164
